Organism: Rattus norvegicus
Source: Gene Ontology annotations
Aspect: molecular function
Evidence codes: IBA biological aspect of ancestor; IEA electronic annotation; ISO sequence orthology; TAS traceable author statement

Genes annotated directly (7):
- Krt84 (keratin 84): enables, IBA; IEA; ISO
- Krt2 (keratin 2): enables, IBA; ISO
- Krt10 (keratin 10): enables, IBA; ISO
- Flg (filaggrin): enables, TAS PMID:10084306; ISO
- Pnpla1 (patatin like domain 1, omega-hydroxyceramide transacylase): enables, IEA; ISO
- Krt1 (keratin 1): enables, IBA; ISO
- Loricrin (loricrin cornified envelope precursor protein): enables, IEA; ISO

Genes annotated directly: enables, ISO (4):
- Sprr2a2 (small proline-rich protein 2A2)
- Tuft1 (tuftelin 1)
- Krt36 (keratin 36)
- Sprr1a (small proline-rich protein 1A)

Genes annotated directly: enables, IBA (35):
AABR07001416.1 Krt12 Krt13 Krt14 Krt15 Krt17 Krt19 Krt20 Krt24 Krt25 Krt26 Krt27 Krt28 Krt31 Krt33a Krt35 Krt39 Krt4 Krt40 Krt42 Krt5 Krt6a Krt6c Krt7 Krt72
Krt73 Krt75 Krt77 Krt78 Krt80 Krt82 Krt9 Krt90 LOC102553726 LOC120093742

GO term: structural constituent of skin epidermis
The action of a molecule that contributes to the structural integrity of an epidermal cutaneous structure.
Identifier: GO:0030280
Parent terms: is a structural molecule activity
